ankylosing spondylitis
Homo sapiens, GenCC gene-disease validity submissions

Identifier: MONDO:0005306

Genes (2):
- ANKDD1B (ankyrin repeat and death domain containing 1B): limited (autosomal dominant, Ambry Genetics)
- RELN (reelin): limited (autosomal dominant, Ambry Genetics)
